Set: mantle zone of r8BM
Species: Mus musculus
Database: Enrichr library Allen Brain Atlas
Set type: genes expressed above or below the brain average in a brain structure
Resource: http://www.brain-map.org/

Up-regulated or higher (301):
Abca4 Abcc2 Abhd10 Abtb2 Acsl1 Acsm5 Adam19 Adamts10 Adamts6 Adamtsl1 Agpat3 Aif1 Aipl1 Alx1 Angptl1 Ano2 Apcs Aqp5 Aqp9 Arhgap28 Armc10 Atp1b4 Atpsckmt Aurkb Avl9
Awat1 Baz2b Birc3 Bpifa2 Bpifa3 Btd C10ORF11 C10ORF2 C16ORF13 C8ORF74 Cabyr Casp8ap2 Catsperb Ccdc34 Ccdc61 Ccr6 Cd300lg Cd74 Cd80 Cdc42ep5 Cdkn2b Chst3 Clybl Cndp1 Cnga4
Cnih3 Cnot6 Col24a1 Cop1 Crabp2 Cradd Crh Cst11 Ctrl Dcdc5 Dctd Ddx11 Dnajb7 Dnajc3 Dnajc5b Dpt Dpysl4 Edem1 Efhd1 Elf4 Emp1 Endog Engase Ephb4 Erp27
Exog Fam124b Fam170a Fam170b Fam76b Fbxo17 Fbxw8 Fgf13 Fggy Fhit Fmn1 Folr2 Frrs1 Frs3 Gabra6 Gabrg1 Galnt12 Gba1 Gbe1 Gbx2 Gcnt3 Gfra3 Ggct Gjd2 Gnpnat1
Gp2 Gpr139 Gpr45 Gpr82 Gpx7 Grin3b Gtf3a Gsr H1f8 Hars2 Hax1 Hdac10 Heatr5a Hfm1 Hlx Hoxd10 Hpx Ift54 Iho1 Il12rb1 Il1r2 Il20ra Irak1bp1 Irf7 Itga11
Itgae Jkamp Jmjd8 Kcne3 Kcng1 Kcnj12 Kcnj8 Kcp Kctd10 KIAA0391 Kiss1 Klhl15 Krt31 Krtap15-1 Krtcap2 Lad1 Lca5l Lgr5 Lhx5 Lipm Lmo2 Lmx1b LOC101929469 Lrrc10b Lrrc8a
Lrriq4 Lsm14b Ly86 Magt1 Mapk12 Mast4 Mdc1 Mki67 Mpp4 Msto1 Mtap Myh7 Myl12b Myom3 Ncoa4 Ndufaf2 Nek6 Nfam1 Nfatc2ip Nfe2l2 Nmu Nox1 Nr1h3 Olig3 Or10j5
Or13a1 Or2c1 Or2t6 Or51d1 Or51e1 Or51f2 Ovca2 Palb2 Pam16 Parn Parp10 Parvb Patl2 Pcnx3 Pcsk4 Pdlim2 Pgm1 Pigw Pkd1l2 Pkdrej Pla1a Plac8 Plscr5 Plxna3 Pm20d2
Pmel Polr2b Pot1a Pou2f3 Pou4f1 Pou4f3 Ppp1r3a Prodh2 Prss35 Ptchd1 Ptpmt1 Ptpn18 Ptprt Rad9b Rasgrp3 Rassf2 Rcl1 REG1B Rem1 Rims4 Rnf115 Rnf151 Rpf1 Rtkn Rttn
Rufy4 Runx1 S100a10 Sack1e Saxo1 Scn9a Selenov Sell Sla Serpinf1 Setbp1 Sfn Sgpp1 Slc10a5 Slc22a13 Slc22a3 Slc25a31 Slc2a4 Slc2a5 Slc38a9 SLCO6A1 Sncg Snrnp35 Snx22 Snx6
Spmap2l Sprr1a Srd5a3 St8sia4 Stac Sycp3 Syde2 Sytl4 Taf1d TAS2R4 Tbkbp1 Tcfl5 Tekt4 Tent5d Thada Thumpd2 Tigd4 Tmc1 Tmc6 Tmco1 Tmem169 Tmem204 Tmem54 Tmf1 Tnni3
Tnni3k Top2a Tph2 Trpm1 Trpv1 Tshb Tshz2 Tssc4 TTC30A Tut4 Ube2g2 Usp50 Uts2 Vpreb3 Vrtn Vsx2 Wbp2nl Wdr72 Wnt2b Wnt4 Xcl1 Xpnpep2 Zc3h6 Zfp341 Zfp462
ZNF408

Down-regulated or lower (300):
Syt5 Chd1l Gapvd1 Eif4ebp1 Cirbp Prss58 C1qtnf4 Tnpo1 Taf6l Usp4 Gtpbp6 Pou1f1 Kcnip3 Dab2 Tbc1d8 Taf4 Kcnk16 Naa35 Cwc27 Cd151 Stx3 Fkbp4 Cbfa2t3 Sec22a Tmem86a
Nme6 Mark3 Miip Bcap29 Depdc1a Atcay Mrpl53 Tmem214 Trank1 Trit1 Zgpat Ctif Spag7 Piga Nherf1 Alas1 Prdm16 Dgat2 St6gal1 C11ORF68 Fgf3 Asrgl1 Foxi3 Nup107 Gsg1
Osbpl2 Hvcn1 U2af2 Rrs1 Zwilch Polr2d Hsf5 Ahsa1 Lysmd4 Prokr1 Pdzrn4 Tubgcp2 Macroh2a1 Tdrkh Cdnf Ky Pdzd2 Tmem150a Rbm8a Frmd8 Irf2bp1 Ctsd Pank3 Cspg4 Parp8
Zbtb5 Itgam Rdh16 C1qc Trim60 Usp47 B2m Atat1 Fbxl20 C9ORF78 Fam32a Pcdhgb5 C1qa Klhdc4 Ntn1 Nusap1 Ell C11ORF30 Ripk4 Ubl7 Ceacam1 Pdzd4 Elk4 Fmod Itga4
Scly Mad2l2 Usp30 Lcn2 C4ORF29 Rnf25 Banp Thbs1 Tmem222 Pax1 Sec24b Hs2st1 Fam20a Appl1 Rnf141 Sirt7 Ctu1 Chrnd Dctn5 Wnt3a Iffo2 Matr3 Ccdc73 Gja4 Chl1
Tia1 Deaf1 Tril Ptprz1 Prr11 Rnasek Txnl4a Wipi1 Pogk Fbxo21 Agbl5 Mospd2 Atf7ip Gfra2 Fbh1 Tmbim6 Kdm3a Chtf8 Ccdc7a Gga1 Tecpr1 Ereg Xrcc2 Cdk5 Sema3f
Acot2 Mnt Kcnk1 Phf1 Rhot2 Lrrc2 Ctps2 Six2 Gsk3b Ccdc9 Cdk5r2 Zfp335 Dolk Hsd17b4 Oaf Bbs9 Rcn3 Ptk2 Psmc3ip Pigs Arhgdib Tusc3 Mtmr4 Tbc1d10a Ednrb
Acot1 Pelp1 Rai2 Htra3 Cdx1 Twsg1 Acox3 Rexo1 Itm2a Emilin1 Lhfpl4 Ankrd7 Fbxo4 Uaca Fam161b Fam133b Derl1 Sugp2 Agpat1 Stk16 Slc25a45 Trim17 Gatd1 Mapkapk5 Pola2
Prrc2a Tpk1 Ctdspl2 Psors1c2 Grik2 Aebp2 Capg Rnf5 Rsl24d1 Nudt2 Ankrd27 Flot1 Abhd13 Per2 Slc39a4 Amz2 Ehhadh Neu3 Eif2b5 Atad3a Cysltr2 Tmie Trp53i11 Whamm Dock6
Fgfr4 Neurog3 Plat Bcl2l14 Mettl25b Psmb8 Fam81a Ccdc91 Hnrnpu Ddx41 Hmg20a Flcn Ubr7 Slc30a2 Ankrd26 Med30 Armc9 St8sia2 Psmd14 C17ORF53 Mri1 Rgl2 Fam167a Rac1 Zmynd10
Trappc9 Slc37a3 Ctsa Amotl2 Brox Mboat2 Rictor Mprip Rapgefl1 Sys1 CES3 Eya3 Osbp2 Eng Ifrd2 Fcho1 Zc3h12d Rrp7a Dchs1 Oxnad1 Copb1 Vasp C19ORF70 Blk Ppdpf
Npepps Ccnl2 Bicdl2 Actr8 Plec Narf Lsm5 Msc Rbm12 Pno1 Cpox Glyctk Ccnb3 Plekhb1 Serpinf2 Mkrn2 Dek Fosb Agbl4 Farp2 Mccc2 FUT10 Slc7a11 Cmklr1 Smtnl1
